Organism: Homo sapiens
Source: singleCellBase
Tissue: Retina

Markers, PMID 31712411 (1):
- PLP1 (proteolipid protein 1)

Cell type: Schwann cells, Retina
Papers: Single-cell transcriptomics of the Human retinal pigment epithelium and choroid in health and macular degeneration
